NIVOLUMAB
Homo sapiens, DGIdb

Targets (29):
- BRAF (B-Raf proto-oncogene, serine/threonine kinase): FDA, JAX-CKB, PharmGKB
- ALK (ALK receptor tyrosine kinase): FDA, JAX-CKB, PharmGKB
- CD274 (CD274 molecule): CGI, CIViC, FDA, JAX-CKB, PharmGKB
- PTEN (phosphatase and tensin homolog): CIViC, JAX-CKB
- B2M (beta-2-microglobulin): JAX-CKB
- CDK12 (cyclin dependent kinase 12): OncoKB
- PDCD1 (programmed cell death 1): antibody, blocker, immunotherapy, inhibitor; ChEMBL, ClearityFoundationClinicalTrial, GuideToPharmacology, MyCancerGenome, TALC, TTD, TdgClinicalTrial
- POLE (DNA polymerase epsilon, catalytic subunit): JAX-CKB
- PBRM1 (polybromo 1): CIViC, JAX-CKB
- ERBB2 (erb-b2 receptor tyrosine kinase 2): PharmGKB
- ATM (ATM serine/threonine kinase): JAX-CKB
- MSH2 (mutS homolog 2): JAX-CKB
- PIK3CA (phosphatidylinositol-4,5-bisphosphate 3-kinase catalytic subunit alpha): JAX-CKB
- ARID1A (AT-rich interaction domain 1A): CIViC, JAX-CKB
- MDM4 (MDM4 regulator of p53): CIViC
- MDM2 (MDM2 proto-oncogene): CIViC, JAX-CKB
- STK11 (serine/threonine kinase 11): CIViC
- MSH6 (mutS homolog 6): JAX-CKB
- POLD1 (DNA polymerase delta 1, catalytic subunit): JAX-CKB
- PMS2 (PMS1 homolog 2, mismatch repair system component): CIViC, JAX-CKB
- KRAS (KRas proto-oncogene, GTPase): CIViC
- IDH1 (isocitrate dehydrogenase (NADP(+)) 1): JAX-CKB
- TP53 (tumor protein p53): JAX-CKB
- EGFR (epidermal growth factor receptor): FDA, PharmGKB
- MLH1 (mutL homolog 1): JAX-CKB
- LAG3 (lymphocyte activating 3): inhibitor; ChEMBL, TTD
- NRAS (NRAS proto-oncogene, GTPase): JAX-CKB
- HLA-DRA (major histocompatibility complex, class II, DR alpha): CIViC
- FGFR3 (fibroblast growth factor receptor 3): JAX-CKB
